Infection By Babesia Bovis
Homo sapiens, Harmonizome dataset DisGeNET Gene-Disease Associations

Link: https://www.disgenet.org/browser/0/1/0/C0276849
Set type: disease
Association: gene-disease associations curated from genetic association studies
Measurement: genetic association by data aggregation from genome-wide association and other genetic association studies

Genes (9):
ACKR3, ADRA1A, ADRA2B, BRS3, CXCR6, EDNRA, GPR42, LPAR2, SSTR4
